Organism: Mus musculus (genes given as human orthologs)
Source: Harmonizome dataset MPO Gene-Phenotype Associations
Set type: phenotype
Association: gene-phenotype associations from phenotyping studies of knockout mice
Measurement: association by various assays depending on phenotype

Genes (8):
CREB3L3, GPR21, IL1R1, IL1RN, IL6R, LIF, PTGER4, PTPN6

Gene list: abnormal circulating serum amyloid protein level
deviation from the normal blood levels of an acute-phase reaction protein that is a precursor to amyloid A protein; it is present in very high levels during acute inflammatory episodes, and is present in low concentrations in normal sera, but is found at higher concentrations in sera of older persons and in patients with amyloidosis (Mammalian Phenotype Ontology, MP_0010214)
Link: http://www.informatics.jax.org/searches/Phat.cgi?id=MP:0010214
